# Proctitis

Organism: Homo sapiens
Source: Harmonizome dataset HuGE Navigator Gene-Phenotype Associations
Set type: phenotype
Association: gene-phenotype associations by automated GWAS curation
Measurement: genetic association by text-mining

A rectal disease that involves inflammation of the rectal mucosa, which results from infection, inflammatory bowel disease, or radiation. Sexually transmitted pathogens (Neisseria gonorrhoeae, Chlamydia trachomatis, herpes simplex virus 1 and 2, Treponema pallidum) and enteric pathogens (Campylobacter, Shigella, Salmonella) are involved in the disease. Symptoms are rectal discomfort and bleeding. (Human Disease Ontology, DOID_3127)

Genes (1):
- TGFB1 (transforming growth factor beta 1)
